Gene list: apoptotic process
Species: Homo sapiens
Database: Harmonizome dataset GO Biological Process Annotations 2025
Description: A programmed cell death process which begins when a cell receives an internal (e.g. DNA damage) or external signal (e.g. an extracellular death ligand), and proceeds through a series of biochemical events (signaling pathway phase) which trigger an execution phase. The execution phase is the last step of an apoptotic process, and is typically characterized by rounding-up of the cell, retraction of pseudopodes, reduction of cellular volume (pyknosis), chromatin condensation, nuclear fragmentation (karyorrhexis), plasma membrane blebbing and fragmentation of the cell into apoptotic bodies. When the execution phase is completed, the cell has died. (Gene Ontology, GO_0006915)
Link: http://amigo.geneontology.org/amigo/term/GO:0006915
Set type: biological process
Association: gene-biological process associations from curated gene annotations
Measurement: association by literature curation

Genes (233):
ADAM15 ADORA2A ADRA1A AHCYL1 AHR AIFM1 AIFM2 AKAP1 AKT1 ALOX15B APAF1 ARHGEF6 ATCAY ATN1 ATP2A1 BAD BAG6 BAK1 BAX BBC3 BCL2 BCL2L1 BCL2L10 BCL2L11 BCL2L13
BCL2L14 BCLAF1 BID BIK BMF BMPR2 BNIP1 BNIP2 BNIP3 BNIPL BOK BRAT1 BUB1B-PAK6 C19orf12 CAPN3 CASP10 CASP12 CASP2 CASP3 CASP4 CASP5 CASP6 CASP7 CASP8 CASP9
CD2 CDK11A CDK11B CDK5 CFLAR CGB3 CGB7 CHEK1 CIB1 CIDEB CIDEC COL4A3 CSRNP1 CXCR4 CYFIP2 DAB2IP DAPK1 DAPK2 DAPK3 DDIT4 DDX41 DHDDS DIABLO DMPK DNPEP
DPF1 DPF2 DUX4 EFNA5 ELMO1 EMP1 EMP2 EMP3 EP300 ERBB3 ERCC2 ERCC3 ESPL1 FADD FAM162A FASLG FASN FASTKD2 FEM1B FOXO1 FXR1 GADD45A GAPDH GDF6 GLMN
GLRX2 GML GZMA GZMB GZMH GZMM HIP1 HIPK1 HOOK2 HSPD1 IAPP IER3 IFI27 IFI27L1 IFI27L2 IFI6 IFIT2 IFNA2 IFNG IFT57 IKBKG IL10 IL17F IL1A IL1B
IL2RA IRF1 IRF3 ITGB2 JADE1 JAK2 KREMEN1 LALBA LIG4 LMTK1 LTA MAGEH1 MAGI3 MAP3K10 MAP3K5 MAP3K7 MCM7 MDM2 MELK MRPS30 MTOR MX1 MYC MYD88 NAE1
NCKAP1 NDUFA2 NGF NGFR NLRP1 NLRP3 NME3 NOTCH2 NOX5 NSG1 NUDT2 OGT PAEP PAK4 PARP1 PAWR PAX3 PDCD1 PDCD2L PHLDA2 PIDD1 PIK3CA PLAGL1 PLK3 PLSCR1
PLSCR3 PMAIP1 PML PPARD PPIA PPP1R15A PRKCD PRKCE PRUNE2 PTK2B PXMP2 PYCARD RELT RFK RHOB RIPK1 RIPK2 RNASE3 RNF152 RRAGC RTN4 SCN2A SEMA6A SEPTIN4 SFRP5
SIAH1 STK11 STK24 STK4 TAOK2 TBX1 TCHP TGFB1 TGFBR2 TIRAP TLR2 TNFAIP1 TNFRSF10A TNFRSF10B TNFRSF19 TNFRSF21 TNFRSF25 TNFSF10 TNFSF12 TNFSF14 TP53AIP1 TP63 TRADD TRAF7 TRAIP
TRPC5 TSC2 VDAC1 YARS1 ZBTB16 ZNF385A ZNF395 ZNF443
